Organism: Arabidopsis thaliana
Source: Gene Ontology annotations
Aspect: biological process
Evidence codes: IBA biological aspect of ancestor; IDA direct assay; IGI genetic interaction

Genes annotated directly (4):
- BZIP25 (basic leucine zipper 25): involved in, IDA PMID:19531597
- BZIP53 (basic region/leucine zipper motif 53): involved in, IDA PMID:19531597
- BZO2H1 (bZIP transcription factor family protein): involved in, IDA PMID:19531597; IBA
- RGL3 (RGA-like protein 3): acts upstream of or within, IGI with ABI3 PMID:33793917

GO term: positive regulation of seed maturation
Any process that activates or increases the frequency, rate or extent of seed maturation.
Identifier: GO:2000693
Parent terms: is a positive regulation of developmental process; is a positive regulation of multicellular organismal process; is a regulation of seed maturation; is a positive regulation of reproductive process
Regulates: positively regulates seed maturation
